Hereditary leiomyomatosis and renal cell carcinoma pathway
Homo sapiens, miEAA, miRPathDB WikiPathways mature

microRNAs (35):
hsa-miR-1-5p, hsa-miR-101-3p, hsa-miR-106b-3p, hsa-miR-1225-3p, hsa-miR-134-5p, hsa-miR-138-1-3p, hsa-miR-148b-3p, hsa-miR-15a-5p, hsa-miR-182-3p, hsa-miR-199a-5p, hsa-miR-200a-3p, hsa-miR-200b-3p, hsa-miR-200c-5p, hsa-miR-203a-3p, hsa-miR-21-5p, hsa-miR-22-3p, hsa-miR-27a-3p, hsa-miR-299-3p, hsa-miR-33a-5p, hsa-miR-3613-5p, hsa-miR-3690, hsa-miR-378a-3p, hsa-miR-383-5p, hsa-miR-424-5p, hsa-miR-425-5p,
hsa-miR-4286, hsa-miR-429, hsa-miR-451b, hsa-miR-4529-5p, hsa-miR-494-3p, hsa-miR-504-5p, hsa-miR-5694, hsa-miR-582-5p, hsa-miR-638, hsa-miR-942-3p
